Organism: Saccharomyces cerevisiae S288C
Source: Alliance of Genome Resources disease annotations
Evidence codes: IEA electronic annotation; IMP mutant phenotype; ISS sequence or structural similarity

Associated genes (1):
- CAT5 (putative monooxygenase CAT5): implicated via orthology, IEA based on COQ7 (Hsa) | implicated, IMP PMID:37392700; ISS based on COQ7 (Hsa) PMID:37392700

Disease: primary coenzyme Q10 deficiency 8
A primary coenzyme Q10 deficiency that has material basis in an autosomal recessive mutation of the COQ7 gene on chromosome 16p12.3.
Identifier: DOID:0070245
Synonyms: coenzyme Q10 deficiency-8; COQ10D8
Parent terms: is a coenzyme Q10 deficiency disease
